Thryonomys swinderianus: curated Gene Ontology annotations
Source: UniProt-GOA
Evidence codes: ISS sequence or structural similarity

melanosome organization (biological process, GO:0032438)
- Apoe (Apolipoprotein E): involved in, ISS

extracellular exosome (cellular component, GO:0070062)
- Apoe: located in, ISS

extracellular region (cellular component, GO:0005576)
- Apoe: located in, ISS

extracellular vesicle (cellular component, GO:1903561)
- Apoe: located in, ISS

mitochondrial inner membrane (cellular component, GO:0005743)
- MT-CYB (Cytochrome b): located in, ISS

multivesicular body, internal vesicle (cellular component, GO:0097487)
- Apoe: located in, ISS
